# Long-term potentiation

Organism: Homo sapiens
Source: Harmonizome dataset Reactome Pathways 2024
Set type: pathway
Association: protein-pathway associations from curated pathways
Measurement: association by literature curation

Genes (23):
- NRGN (neurogranin)
- CAMK2G (calcium/calmodulin dependent protein kinase II gamma)
- DLG1 (discs large MAGUK scaffold protein 1)
- GRIN2D (glutamate ionotropic receptor NMDA type subunit 2D)
- LRRC7 (leucine rich repeat containing 7)
- GRIN2B (glutamate ionotropic receptor NMDA type subunit 2B)
- GRIA1 (glutamate ionotropic receptor AMPA type subunit 1)
- GRIA2 (glutamate ionotropic receptor AMPA type subunit 2)
- DLG2 (discs large MAGUK scaffold protein 2)
- CALM1 (calmodulin 1)
- SRC (SRC proto-oncogene, non-receptor tyrosine kinase)
- DLG4 (discs large MAGUK scaffold protein 4)
- CAMK2D (calcium/calmodulin dependent protein kinase II delta)
- GRIN2A (glutamate ionotropic receptor NMDA type subunit 2A)
- ACTN2 (actinin alpha 2)
- DLG3 (discs large MAGUK scaffold protein 3)
- GRIN2C (glutamate ionotropic receptor NMDA type subunit 2C)
- GRIN1 (glutamate ionotropic receptor NMDA type subunit 1)
- NRG1 (neuregulin 1)
- NEFL (neurofilament light chain)
- CAMK2A (calcium/calmodulin dependent protein kinase II alpha)
- ERBB4 (erb-b2 receptor tyrosine kinase 4)
- CAMK2B (calcium/calmodulin dependent protein kinase II beta)

Link: https://reactome.org/PathwayBrowser/#/R-HSA-9620244
